pak5
Homo sapiens, Harmonizome dataset GeneRIF Biological Term Annotations

Set type: biological term
Association: gene-biological term associations from literature-supported statements describing functions of genes
Measurement: association by literature curation

Genes (7):
PAK5, RAF1, MAP3K9, FGFR4, PAK4, CTNND1, PAK6
